Narcotic Abuse
Homo sapiens, DisGeNET, all sources

UMLS: C0524661
Class: Mental or Behavioral Dysfunction

Score 0.3 or more (6):
C9, CES1, PENK, TTC9, NAV3, BMPER
